microRNA set: Highly expressed in Nucleus pulposus cell
Species: Rattus norvegicus
Database: miEAA, Cellular miRNAome Highly expressed mature

microRNAs (11):
- rno-let-7c-5p
- rno-miR-100-5p
- rno-miR-10a-5p
- rno-miR-125a-5p
- rno-miR-125b-5p
- rno-miR-127-3p
- rno-miR-191a-5p
- rno-miR-22-3p
- rno-miR-222-3p
- rno-miR-92a-3p
- rno-miR-99b-5p
